TG(20:3(5Z,8Z,11Z)/20:4(5Z,8Z,11Z,14Z)/22:4(7Z,10Z,13Z,16Z))
Homo sapiens, Harmonizome dataset HMDB Metabolites of Enzymes

Link: http://www.hmdb.ca/metabolites/HMDB51220
Set type: metabolite
Association: protein-metabolite associations by manual literature curation
Measurement: association by literature curation

Genes (34):
- APOA1 (apolipoprotein A1)
- APOA4 (apolipoprotein A4)
- APOA5 (apolipoprotein A5)
- APOB (apolipoprotein B)
- APOC3 (apolipoprotein C3)
- APOE (apolipoprotein E)
- CD36 (CD36 molecule (CD36 blood group))
- CEL (carboxyl ester lipase)
- CES1 (carboxylesterase 1)
- CETP (cholesteryl ester transfer protein)
- CPT1A (carnitine palmitoyltransferase 1A)
- CPT1B (carnitine palmitoyltransferase 1B)
- CPT2 (carnitine palmitoyltransferase 2)
- DGAT1 (diacylglycerol O-acyltransferase 1)
- DGAT2 (diacylglycerol O-acyltransferase 2)
- LIPA (lipase A, lysosomal acid type)
- LIPC (lipase C, hepatic type)
- LIPE (lipase E, hormone sensitive type)
- LIPF (lipase F, gastric type)
- LIPG (lipase G, endothelial type)
- LPL (lipoprotein lipase)
- MGLL (monoglyceride lipase)
- MOGAT1 (monoacylglycerol O-acyltransferase 1)
- MOGAT2 (monoacylglycerol O-acyltransferase 2)
- MOGAT3 (monoacylglycerol O-acyltransferase 3)
- MTTP (microsomal triglyceride transfer protein)
- P4HB (prolyl 4-hydroxylase subunit beta)
- PLB1 (phospholipase B1)
- PNLIP (pancreatic lipase)
- PNLIPRP1 (pancreatic lipase related protein 1)
- PNLIPRP2 (pancreatic lipase related protein 2 (gene/pseudogene))
- PNPLA3 (patatin like domain 3, 1-acylglycerol-3-phosphate O-acyltransferase)
- PNPLA4 (patatin like domain 4, phospholipase and triacylglycerol lipase)
- SLC27A1 (solute carrier family 27 member 1)
